# cerebellum development

Organism: Danio rerio
Source: ZFIN single-gene phenotypes, by affected structure or process
Aspect: biological process

The process whose specific outcome is the progression of the cerebellum over time, from its formation to the mature structure. The cerebellum is the portion of the brain in the back of the head between the cerebrum and the pons. In mice, the cerebellum controls balance for walking and standing, modulates the force and range of movement and is involved in the learning of motor skills.

Genes whose perturbation gives this phenotype (7):
- cep290 (centrosomal protein 290): (disrupted) WT + MO1-cep290 ZDB-PUB-060517-14
- chmp1a (charged multivesicular body protein 1A): (disrupted) WT + MO2-chmp1a ZDB-PUB-121012-1; (disrupted) WT + MO1-chmp1a ZDB-PUB-121012-1
- fgf8a (fibroblast growth factor 8a): (decreased process quality) fgf8a<ti282a/ti282a> ZDB-PUB-980810-27; (disrupted) fgf8a<ti282a/ti282a> ZDB-PUB-081031-1
- klf8 (KLF transcription factor 8): (disrupted) WT + MO1-klf8 ZDB-PUB-141223-6; (disrupted) WT + MO3-klf8 + MO4-klf8 ZDB-PUB-141223-6; (disrupted) WT + MO2-klf8 ZDB-PUB-141223-6
- met (MET proto-oncogene, receptor tyrosine kinase): (disrupted) WT + MO1-met + MO6-met ZDB-PUB-090914-33; (disrupted) knu3Tg + MO1-met + MO6-met ZDB-PUB-090914-33
- ptpro (protein tyrosine phosphatase receptor type O): (disrupted) AB + MO2-ptpro ZDB-PUB-130211-5
- wdr73 (WD repeat domain 73): (disrupted) WIK + MO1-wdr73 ZDB-PUB-150416-6

Further genes annotated to more specific terms (15):
atp13a2, roraa, atxn7, rbm7, atg4da, vldlr, disc1, apc, dab1a, reln, atoh1c, exosc3, nrg1, exosc8, arl13b

Identifier: GO:0021549
Parent terms: is a animal gross anatomical part developmental process; part of metencephalon development
Child terms with annotated genes: cerebellum morphogenesis (17); cerebellar cortex development (13); cerebellar neuron development (1)
